# Renal potassium wasting

Organism: Homo sapiens
Source: DisGeNET, all sources
Class: Finding

Score 0.1 to 0.3 (6):
ATP1A1, CLCNKB, KCNJ1, KCNJ10, SLC12A1, SLC12A3

UMLS: C1846348
